Compound: PROCAINAMIDE
Species: Homo sapiens
Database: DGIdb

Targets (4):
- COP1 (COP1 E3 ubiquitin ligase): TTD
- NAT2 (N-acetyltransferase 2): PharmGKB
- SCN5A (sodium voltage-gated channel alpha subunit 5): PharmGKB, TEND, TdgClinicalTrial
- TAS2R9 (taste 2 receptor member 9): agonist; GuideToPharmacology
